RHO GTPases activate PKNs
Homo sapiens, miEAA, miRPathDB Reactome mature

microRNAs (42):
hsa-miR-100-5p, hsa-miR-1276, hsa-miR-1293, hsa-miR-133a-5p, hsa-miR-138-5p, hsa-miR-146a-3p, hsa-miR-1910-5p, hsa-miR-193b-3p, hsa-miR-221-3p, hsa-miR-30a-3p, hsa-miR-30e-3p, hsa-miR-31-5p, hsa-miR-34a-5p, hsa-miR-363-5p, hsa-miR-3935, hsa-miR-3940-5p, hsa-miR-425-3p, hsa-miR-4264, hsa-miR-4481, hsa-miR-4483, hsa-miR-4507, hsa-miR-4745-5p, hsa-miR-4766-5p, hsa-miR-5004-3p, hsa-miR-5693,
hsa-miR-615-3p, hsa-miR-629-5p, hsa-miR-651-3p, hsa-miR-652-3p, hsa-miR-663a, hsa-miR-6745, hsa-miR-6748-5p, hsa-miR-6756-5p, hsa-miR-6766-5p, hsa-miR-6793-5p, hsa-miR-6802-5p, hsa-miR-6822-3p, hsa-miR-6839-3p, hsa-miR-760, hsa-miR-8057, hsa-miR-8068, hsa-miR-98-5p
